Organism: Homo sapiens
Source: Harmonizome dataset GO Biological Process Annotations 2023
Set type: biological process
Association: gene-biological process associations from curated gene annotations
Measurement: association by literature curation

Genes (8):
NCAPD2 NCAPD3 NCAPG NCAPG2 NCAPH NCAPH2 SMC2 SMC4

Gene set: positive regulation of chromosome condensation
Link: http://amigo.geneontology.org/amigo/term/GO_1905821
